muscle cell of wing axillary muscle hg1
Drosophila melanogaster, Alliance of Genome Resources curated wild-type expression

Muscle cell that is part of a wing axillary muscle hg1.

Identifier: FBbt:00047244
Synonyms: hg1 muscle cell; muscle cell of external muscle of fourth axillary hg1; muscle cell of posterior notal wing process muscle hg1
Parent terms: is a muscle cell of axillary muscle; part of wing axillary muscle hg1

Genes expressed here (1):
- dsx (doublesex): (adult stage, in situ reporter) PMID:24183665
